MP_ABNORMAL_HEAD_DEVELOPMENT
Mus musculus, MSigDB 2026.2.Mm, Mammalian Phenotype Ontology

anomaly in the process in which the anatomical structures of the head are generated and organized

Exact source: MP:0012176

Members (63):
- Aldh1a3 (aldehyde dehydrogenase family 1, subfamily A3)
- Alx1 (ALX homeobox 1)
- Alx3 (aristaless-like homeobox 3)
- Apc (APC, WNT signaling pathway regulator)
- Arb2a (ARB2 cotranscriptional regulator A)
- Arl6 (ADP-ribosylation factor-like 6)
- Atp2c1 (ATPase, Ca++-sequestering)
- B3glct (beta-3-glucosyltransferase)
- Bmp4 (bone morphogenetic protein 4)
- Btaf1 (B-TFIID TATA-box binding protein associated factor 1)
- Cfl1 (cofilin 1, non-muscle)
- Chd7 (chromodomain helicase DNA binding protein 7)
- Ctnnb1 (catenin beta 1)
- Dkk1 (dickkopf WNT signaling pathway inhibitor 1)
- Dlx5 (distal-less homeobox 5)
- Dync2li1 (dynein cytoplasmic 2 light intermediate chain 1)
- Fbxl19 (F-box and leucine-rich repeat protein 19)
- Fgfr1 (fibroblast growth factor receptor 1)
- Fn1 (fibronectin 1)
- Foxh1 (forkhead box H1)
- Fuz (fuzzy planar cell polarity protein)
- Gata3 (GATA binding protein 3)
- Glmn (glomulin, FKBP associated protein)
- Hacd2 (3-hydroxyacyl-CoA dehydratase 2)
- Has2 (hyaluronan synthase 2)
- Hdac1 (histone deacetylase 1)
- Hectd1 (HECT domain E3 ubiquitin protein ligase 1)
- Hif1a (hypoxia inducible factor 1, alpha subunit)
- Hira (histone cell cycle regulator)
- Hyal2 (hyaluronoglucosaminidase 2)
- Kat2a (K(lysine) acetyltransferase 2A)
- Kdm2b (lysine (K)-specific demethylase 2B)
- Lhx1 (LIM homeobox protein 1)
- Mapk7 (mitogen-activated protein kinase 7)
- Med12 (mediator complex subunit 12)
- Mixl1 (Mix paired-like homeobox)
- Nodal (nodal growth differentiation factor)
- Otx2 (orthodenticle homeobox 2)
- Ovol2 (ovo like zinc finger 2)
- Pax6 (paired box 6)
- Pdpk1 (3-phosphoinositide dependent protein kinase 1)
- Pgap1 (post-GPI attachment to proteins 1)
- Pibf1 (progesterone immunomodulatory binding factor 1)
- Pkn2 (protein kinase N2)
- Pmm2 (phosphomannomutase 2)
- Prdm1 (PR domain containing 1, with ZNF domain)
- Prdm15 (PR domain containing 15)
- Ptk2 (PTK2 protein tyrosine kinase 2)
- Rspo2 (R-spondin 2)
- Rtel1 (regulator of telomere elongation helicase 1)
- Setd2 (SET domain containing 2)
- Six1 (sine oculis-related homeobox 1)
- Ski (ski proto-oncogene)
- Sox10 (SRY (sex determining region Y)-box 10)
- Sp8 (trans-acting transcription factor 8)
- Ssbp3 (single-stranded DNA binding protein 3)
- Stk11 (serine/threonine kinase 11)
- Tmod1 (tropomodulin 1)
- Traf7 (TNF receptor-associated factor 7)
- Ttn (titin)
- Vax1 (ventral anterior homeobox 1)
- Vcl (vinculin)
- Zic3 (zinc finger protein of the cerebellum 3)
